Gene list: Helper_T-lymphocyte (part 1 of 2)
Species: Homo sapiens
Database: Enrichr library Jensen TISSUES
Set type: genes or proteins expressed in a tissue or cell type
Resource: http://tissues.jensenlab.org/

Genes (5270):
PSMD3, WDR1, SNUPN, PRR14, COX4I1, CLUH, PDCD4, DCAF6, C14orf39, PSMA1, MAML1, PTPRE, OMA1, TMEM14B, RAB6C, ALKBH1, ARMCX6, ANKAR, ZNG1F, ST13, MRPL53, A6NFM0, BTAF1, HACD2, CYP2A13,
ABCA13, RPLP1, CCNL1, ASAP3, ASCC3, EGR4, MEN1, POLR1D, GPX4, TBCB, ANKRD49, SUGCT, ACOT8, PPT1, SPTAN1, RIMS1, DRC4, RASGRP1, METTL5, AQR, NOP2, ZNF189, SIK3, UBE2V1, RPL14,
ACYP2, IRF7, RBM38, SIVA1, TRIM63, NDUFB5, CRELD2, ANXA7, KHDC4, CHST12, XPO6, ADRA2C, LTBR, ATG9A, VPS39, RIPOR3, UBE2O, GOLGA8A, GABBR1, UNC45A, SEPTIN9, CREBBP, RAB6A, DNAJB9, METTL26,
KIF2A, EIF4ENIF1, FERD3L, RNF11, IQGAP3, HMX3, SRRD, UBE2E2, PRMT9, VPS36, SCNN1A, MCTP1, JMJD1C, RUSC1, CD320, GON7, MTARC1, ETF1, AP2S1, DOCK5, MACROD1, TNFRSF12A, EBPL, HEXA, RFTN2,
ARPC4, CLEC4F, DDX19B, CBX7, SRPK3, ITPKB, ADAMTS15, ENGASE, SRP19, PIK3CA, UQCRC1, MANBA, R3HDM2, TSSK3, DYRK2, SDCBP, CCND3, RPS6KB2, PLCG1, HIF1A, ZNF284, MBD2, BANF1, ATP13A3, MLXIP,
GBP1, TMEM248, PER2, TCERG1, WASF2, USP9Y, UNC13C, GLOD4, AGAP3, CAPN1, OCIAD1, ANAPC5, IQGAP1, SRSF6, ARFGAP1, SEMA3G, HERPUD1, TTYH2, ATRNL1, MED28, NPC1, CENPL, NSMCE1, PTP4A1, IFI44,
NYAP2, DYNLT2, PRUNE1, SUGP2, HCLS1, MZF1, NIPAL3, KLF16, NT5C2, PRKCQ, CRY2, RRN3, SLC2A14, ANXA11, WDR77, RNASEH1, EIF5A, PASK, USP36, TBCC, NIFK, AZIN1, PGAM4, FMR1, EFR3A,
CD99, THOC3, PFN2, TTI1, TYW5, XRCC1, JUNB, VGLL4, DGCR8, NECAB1, BCCIP, NBEA, LGALS3, BBS1, SAMD10, EDF1, ARL4C, ZMPSTE24, MEAF6, SLC30A8, GPRASP1, ADPRM, PRPF3, PPIG, ARB2A,
ZSCAN22, BBC3, CLN3, COPS8, RCHY1, GOLGA7, YEATS2, ZNF302, ZNF485, IMMP2L, AQP3, SPIN2B, GNL2, PPP1R13B, VIPR1, ARF1, SPINK4, BAP1, ANP32A, MIDN, ALDOC, HPCAL1, IKZF1, CMTM6, SMARCA2,
LAMA1, ACTR5, MAP10, TEX2, LMTK3, DCAF4L1, SKAP1, NXF1, CCT4, ESYT2, TMEM80, LPGAT1, ZC3HAV1, CHAMP1, PSMA6, CTCF, STK11IP, TIGD7, SPAG7, GZMM, MUC3A, SAFB2, MYBL2, GALC, MBD1,
LSP1, COL11A2, ATXN10, 61E3, MAPK1IP1L, SGIP1, CDK2AP1, TGIF1, TTC17, NCK1, NSUN2, SNX6, PMS1, NDUFC2, ID2, ZNF687, UBE2V2, ACBD3, APBB1, ITPRIP, AMY2A, ATXN7, ELOF1, C9orf78, LIPJ,
ANAPC13, GFOD1, TTC19, RPS4X, SCD5, ARF4, NUCLEOLIN, RPL18A, GOSR1, HEATR1, AP1B1, PHC1, BBS2, FCGRT, RNF138, RAB5C, YLPM1, LIPE, UBIAD1, RPRD2, RGP1, OGFR, CYB5R1, DCTD, PDGFC,
NFE2L2, PRICKLE2, GAB4, SMC1A, HEXIM1, SPCS1, RCSD1, CAST, DNAJC16, MRPS27, FXN, CBX5, SUSD3, CAP1, NUCB1, NGLY1, XAGE2, SGSM3, NELFE, PELI1, RHOQ, ARHGAP42, KLC1, APOBEC3G, H2AC25,
BCS1L, GPS1, STX12, KDM2A, LRRC37A3, RASA2, BIRC2, BOD1L1, DPY19L4, HIPK2, ENPP4, C16orf78, SYT4, INTS12, FUT8, CCDC174, MMP25, NUMBL, HECA, YDJC, IL18RAP, HAUS4, FCGBP, ATP13A1, ATP8A1,
RASA4B, TMEM106B, SLC35E2B, CCDC83, ZNF511, ARTN, CMPK1, CDR2, PUM3, RTN4, CAND1, GGACT, ERCC5, KCTD7, SCN1B, EIF3CL, TNRC6B, PIM1, SERPINB12, UQCC2, RPL36, HNRNPH2, SHISAL2B, KDM4A, TKT,
WTAP, ANKRD55, USP14, DCTN2, RNF145, TMEM131, IL10RB, CHPF2, VAMP8, VSIR, ISL2, MYL6, KHSRP, AKAP17A, DHRS3, ZNF607, TRAPPC10, ANKRD2, FAS, NDUFS5, DUSP2, ESD, TNKS2, CROT, SEC61G,
DCBLD1, PMPCB, ULK4, NECAP2, HIPK1, MTX1, ZNF300, LPCAT1, CPSF6, MRPL1, TRMT11, HMBOX1, PDCD6IP, AKNA, PACSIN2, G3BP1, MIPOL1, HMGA1, SUCLG2, CLCN7, MRPS5, NBR1, KIFC3, SNX19, TECPR1,
XPA, FOXN3, NOL12, HDAC8, FHL1, UBB, SERTAD1, ZMIZ1, NDUFB9, SET, TRIM44, PLD2, HNRNPH3, TSPYL1, TENT4A, DYNLRB1, MANF, TOMM20, PADI1, CCDC12, NSD2, KLRC2, PIGG, FOXJ1, OXCT1,
CCDC157, PARP8, CREG1, THEMIS, RASSF1, BICRA, LUC7L3, NISCH, HNRNPA0, ACTR1B, BTN3A2, ANO8, TRAPPC2L, DXO, TRAPPC3, FUZ, PTCD1, BBX, PRKACA, CSNK1G2, PRKD2, JMJD6, RHEB, LIN54, ELAC2,
ADK, ZFP36L1, ATP6AP2, SKP1, SENP3, STOX1, PHF6, LCLAT1, TBC1D5, RPL30, RPL17-C18orf32, TNFAIP8, RNASEH2C, MTERF3, AGFG1, DDOST, SLC38A2, ZBED10P, SNRNP70, CRYZ, EXOC3, UFC1, ZYG11A, DOHH, GNAI3,
ANAPC15, RHOA, RAB29, RPN1, MIIP, TFDP2, SFSWAP, ENTPD4, GABPB2, RTCA, FYCO1, MED15, PDHB, KDM7A, CD109, G3BP2, TOX4, PANK2, CD2BP2, SLC25A44, SMC4, IL18R1, SRPRA, TMEM204, SH2B3,
ERV3-1, MPV17L2, CAPN15, STAT1, PLEKHJ1, RPS29, GDPD5, HNRNPU, LOC101060037, UTP23, TXN2, MARK4, CD47, KDM5A, ZFAND6, AAK1, PAG1, MRPL11, RORA, PLEKHB2, STX19, DRC1, LRRC47, FAM120A, SPTLC1,
MAGOH, MBP, SAP18, GOLPH3, WDR75, ENOSF1, ARL8B, SUPT16H, ALG5, NEDD8, AFF4, CUL4A, OLA1, TERF2IP, FLOT2, MTRF1, PRDX1, MRPS35, SNAP29, NASP, PHKB, ABCA7, SPATA31G1, CAPZB, SCD,
HS6ST2, CSPP1, ELMOD3, SYTL1, TFDP1, ZBP1, SKIC3, MITF, P4HTM, LY6E, AMPD2, FMN1, CCDC85A, UQCRFS1, JAK1, TNPO3, ZNF331, GLP1R, ZFR, UBE2F, GID8, AGPAT3, SETDB1, GPR171, MGAT1,
FAM111B, IGF2R, OR5T3, TMEM59L, COX14, YBX1, RAB11A, ICE1, DECR1, TBC1D15, CNOT2, RBM8A, SNX10, MCM6, DNAJB6, ZNRF4, CUL2, LRRIQ1, INSM2, GPR107, COLGALT1, UCP2, LENG8, BLTP1, APMAP,
PUS7, GIN1, DENND2D, PPP3CC, NBAS, AACS, NUBPL, NAT10, COPS9, ZBTB16, PURA, PSTPIP1, REX1BD, RANBP2, PNPO, KHDRBS1, COPS4, APC2, ZGPAT, FRMD5, H2AC11, PRDX6, VBP1, FOXJ2, CARMIL2,
GADD45A, C14orf119, UBA6, MCTS1, PRKAA1, TBC1D10C, MLX, ZC3H4, ZNF823, CREBL2, SMC5, IL32, ANKRD11, HPS6, FUS, AMIGO2, DDX21, AS3MT, MAST3, MIS18BP1, TMEM126B, RERE, HDAC6, SELENOW, MGAT4B,
CCDC71, CCDC47, KTN1, DOCK10, GLRX2, INPP5E, SSBP1, PTPN2, SAMHD1, AGT, ITGA6, FAM111A, NR5A1, SLC24A4, KRR1, ACAD9, CRACDL, ERGIC3, ZHX2, RGS14, GUSB, RASGRP2, ARHGAP10, IDS, NDUFS6,
TRIM39, FPGS, PCED1B, UPK3B, EBAG9, IL2RG, NDUFA7, CNGB3, LRRFIP1, UFD1, TSLIG3A, BNC2, ERGIC2, VPS51, ZBTB9, H1-8, TNIP2, EEF2, NHERF1, GNG5, NDRG1, GARRE1, CAT, ANAPC2, ILF3,
HEATR5B, CPAP, SANBR, SGK1, GUCA2A, TDRD9, NAB2, DYNC1LI1, GPR18, MRPL18, RBL2, SLC1A5, NADK2, CXCR4, TSPYL4, APOBR, CPNE1, DCLRE1C, SIT1, OAT, METTL21A, TMEM123, LYRM1, CORO1A, YPEL5,
RPS6, CCL5, ADNP, DAD1, PPP4C, KCNAB2, GINS2, SH2B1, ARHGAP21, KIAA1191, MTA1, AIMP1, TTC1, CARMIL3, COG2, SH3YL1, TUBA4A, TMEM71, ATG5, JSRP1, MTRFR, FYN, CD53, CD8B, NDUFB2,
CSTPP1, GIT2, MON2, TRIM8, TRAPPC4, SNF8, FEM1C, LEF1, WDR43, ALDH18A1, POLE3, RPL27A, SNRPG, LRSAM1, NMT1, HEATR5A, CD8A, GLI3, CCDC93, CCDC120, SLF1, TAF11, PLPBP, SRSF2, ENTPD6,
GPAT4, CLIC1, NPPA, IMP3, HNRNPR, MXRA7, PPP3CB, RAD17, PSTK, LARP1, ZNF655, CEBPD, AWAT1, ZNF581, DDX18, PICALM, CD83, HARS2, VKORC1, GALNTL5, TICAM2, RNF135, MAT2A, SPTLC3, ABCD3,
S100A5, FOXO1, CCDC90B, GALNT2, LCN8, XRN1, GLDN, ENTR1, KIAA0513, EI24, SETX, DGKD, COL16A1, S100A4, GGPS1, GZMH, SMPD4, PABPC4, PHACTR2, MAP3K11, THAP4, SEMA4A, UPF2, HPF1, NMI,
SLC26A7, PELP1, GANC, PRPS2, USE1, TPP1, DOK1, HADHA, SPMIP4, DHX16, TEPSIN, ZNF292, RPUSD3, DGCR6, IFI35, ASH2L, CHCHD3, CENPB, NSMCE3, ZNF629, ELP1, RCN2, CDC23, IQSEC1, RPL15,
AGL, EIF4A3, KCTD1, FAF2, UBXN4, PSMB9, USP7, TAFA4, NUCKS1, TRAF3IP3, CYB5R3, WSB2, MRPS14, ST3GAL1, CD247, BTBD6, DIDO1, ALOX5AP, WWC3, ENOPH1, RECQL, PYCARD, PHB2, RPS3, ORMDL2,
RNF125, RTRAF, S1PR1, ASIC4, MRNIP, RPL28, NINL, NUTM2F, ZNF605, SLC3A2, DDX23, ADIPOR2, BCL7C, ATG3, OSTF1, MCUB, CEBPB, SREK1, TIA1, AUP1, PHLDB2, E4F1, HTR6, HSD17B12, MROH2B,
EIF4EBP2, SRRM1, PARP10, NT5C, BRD8, MDH1, TSPO, CDK13, CCNT2, APP, KLF3, PEX2, MED16, MRPS25, RIOX2, H2AZ1, BAG1, NDUFB4, SERINC3, SPTBN1, POLR2J, RPL10, PABIR2, PCDH10, CCT7,
GSPT1, SRP9, CD3D, C11orf21, UQCRB, LYAR, SMARCA4, IFT57, AIDA, SUZ12, LARS1, ODR4, FAH, DUSP22, ABCB7, ARHGAP15, NKAP, PWP2, BTN2A2, GPBP1L1, EML4, BLMH, SNRPD2, TEX35, NKG7,
NMRK1, GSE1, DOCK9, SLC35A2, SH3KBP1, WDFY1, SEPTIN7, H3BLX2, CHURC1-FNTB, RCOR3, MAPK6, GATA3, UTP3, LSM5, MAT2B, OGDH, ILKAP, BUD31, CIMIP2A, BTF3L4, ZNF181, KIF1C, MAN1A2, KRAS, TUBA1A,
PPP6R2, RSL24D1, CIAO2A, MYO7B, ZNF76, YARS1, CHMP3, TRAPPC14, GZMK, PLCXD1, RMND5A, MOB3B, ODC1, GTF2B, NAE1, APBA2, SEC63, SPOP, SEMA3F, AGA, ADSS2, MAP2K2, NUP210, DENND5A, MRPL23,
ARHGAP17, SNRNP200, MAPRE2, SNRPA, ZC3H14, NADK, RBM39, NARS1, SLC25A22, ARMH3, COQ8B, RPL8, ERAP2, TRAK2, RAP2A, UBASH3A, THY1, PLSCR1, SART3, SIGMAR1, CPNE3, PGBD2, PCDH11X, ITIH5, COQ9,
MAP2K1, UBE2N, TMX3, COXFA4, ZYX, PTPN6, RPS14, YWHAQ, CHCT1, CLNS1A, TIMM13, PREPL, CRYL1, DDIT3, H2BC21, PYGO1, MDH2, DNTTIP2, PPP6R3, MXI1, CALCOCO2, ZSWIM5, AHCY, WSB1, AP2M1,
PYCR1, SMTNL2, CENPS-CORT, TFAP4, PIP4K2A, POLR3E, NSRP1, RNF111, PRDX5, SEPTIN6, PRR5, RXYLT1, HTATIP2, ACVR2A, MARVELD3, SH3RF2, SPG21, UPF1, MIF, PSMB6, ERGIC1, KDM4C, CDHR3, FDFT1, PRKAR1A,
NOTCH2NLA, PCBP1, COX7A2, HADH, KIAA0319L, YIPF1, EPRS1, DUSP26, PCSK9, TNFRSF10B, MRPL14, TOMM70, BAZ1B, PHTF2, COX7C, ANXA1, GNG5B, PSMB2, KIF13A, VDAC3, NDUFA9, KMT5B, MTMR4, TMEM260, REEP4,
TMF1, P2RY8, SERPINB9, UBE2Z, UBR4, FIBP, CLK2, SLC35D2, NUDCD1, DYNLT3, ELF4, ZCCHC8, YPEL1, B3GALT4, NUP93, GSDMB, ZNF91, RPS4Y1, CANT1, ADRM1, NELL2, SYPL1, UGCG, UNC119, POGK,
SRSF1, RNF126, TXK, TRIM41, E2F3, MFSD2A, ADGRE5, CUL4B, CRAT, DCTN6, CD74, SHISA4, CCT6A, BLTP3B, OGFOD2, UBE2L3, C12orf57, SESN1, TBK1, UBE2E1, RGS22, TFE3, ACAT1, TATDN1, PRPF31,
CCNL2, EHD1, ZNF75A, ACAP1, CSNK2B, CKS2, ARRDC1, IFNGR2, ARFGEF1, RBMXL3, CYCS, FBXO21, RAD9A, TRPV2, BAG6, RASSF7, BACH2, DHX32, AKR1E2, SERPINI1, FCHO1, COPE, KLHL3, MRPS7, ATP5MC3,
MICAL1, GALNTL6, RNF34, NDUFB8, TUBGCP2, RBMX2, EIF1B, MRC2, IGSF5, MORC2, NPEPPS, YJU2B, SYNE2, CASP4, GCH1, COMP, RPL41, DCTN1, H3-3B, ADCY3, LPCAT4, SYF2, WBP1L, PEF1, COL28A1,
YME1L1, IARS1, LYSMD2, COPZ1, NRK, RBM17, DEK, PBX2, SSBP2, ZDHHC8, COTL1, TMEM63A, ELMO1, NDUFA10, RFK, CAPS2, FSCN1, ACADVL, RPL37, SLC25A18, NOL9, EIF4G2, UBR3, VRK1, CEPT1,
VRK3, EPB41L5, SUSD6, NFATC4, PPP2R5A, TMEM128, INO80B, NOL4L, DDX60L, TSEN15, PITPNA, FDX1, UBXN6, PCCB, LRRC40, NUDT3, ATF5, MSN, NOB1, IBTK, MPHOSPH9, IDNK, PSMD11, IGSF9, ZMAT2,
CFB, PPP2R1A, KM-PA-2, ETV3, POLB, ALKBH5, SLC16A7, PIP4K2B, TNFSF12, ENY2, MESD, ARHGAP1, CCSER2, ZBTB4, FBXW8, RHCE, CUX1, CREB1, ADAM32, SCLT1, BRI3, URM1, LEPROTL1, C2orf68, C19orf12,
TNKS, STOML2, ETHE1, RPS16, ELMO2, RACK1, LIPM, CRLF3, PSMD14, NDUFC1, PTPRA, PARK7, GGNBP2, DPP8, ATF7IP2, TIRAP, RAB3IL1, AAMP, AAMDC, ECH1, TMEM131L, ENO1, SLC25A36, CCDC69, NUBP2,
MSH6, LEMD3, PARP1, PNP, C1orf174, ITPR3, SND1, GGA3, NDUFA2, ACTL8, EIF1, IGBP1, AMN, DHX40, FADS2, INPP4A, KCNK7, GBP5, TOR1AIP1, POLR2A, NME1-NME2, FURIN, BTG2, SEL1L, STX10,
MTCH1, PPP1R7, GIMAP2, SP110, NDRG2, AMY2B, TMEM243, GORASP2, PAK2, TIMMDC1, MYO18B, DRG2, ALG13, RSPO2, ST14, SRSF4, DERL1, ATF2, MICOS13, MED4, NEK9, CUEDC2, SIRT2, RHBDD3, PRNP,
ATP6V0B, MYCBPAP, STAT5B, GLB1, FAM133A, PTPN18, UBA3, PSMB10, SERINC5, SNRPF, LEMD2, HIGD1A, C1D, BTBD2, PIK3C3, TNK2, UCMA, RPS25, CEP20, PRXL2B, PANK4, EME2, PSMD10, VPS35L, CCAR1,
FOS, SPAG17, CD151, RPL38, ANKRA2, ECSIT, ZFP36L2, SCAF8, S100A11, ZNF641, CEP85L, ARHGDIB, PHF20, ACTR6, ARSG, EIF4A1, COPRS, SLC25A3, DHX36, ZNF670, MAGED2, FBXO8, BATF, TMEM183A, GRK2,
CDIPT, MAPK13, ALDH3A2, MYO10, SLC2A1, ARHGEF6, ZIC2, WWP2, IFI6, RAP1GAP2, STRA13, SMARCAL1, PRPSAP2, SASH3, ZNF692, TNIK, VPS4B, CTSB, RALY, AARS1, DNAJB1, ARRDC2, SACS, CDC37, CGGBP1,
DDX24, MCAM, MYL12B, SYNPO, RNPS1, TMTC3, GSAP, RNASEK-C17orf49, SAE1, GRN, BTN3A3, JAML, SMC3, UTP14C, PMAIP1, GGA1, DMKN, ABCA5, UBE2L6, UBE2S, SLC39A11, RPF2, ECHS1, TMIE, EED,
UFSP2, FKBP8, OVOL3, RFC4, TK1, LYSMD1, LRPPRC, IPO9, HLA-E, MRPL52, REC114, CSTF2, LAMTOR1, ARID1A, ESF1, TRIAP1, PSME1, UBR5, EIF4H, RAB2B, ATP2B1, EIF2B5, MPHOSPH6, MT3, PUF60,
MORF4L1, SPDYA, KDM1B, NIT1, B3GNT4, FOXA3, MON1A, ZNF143, MX2, CTBP1, DTX4, BSDC1, PPP2CB, BRPF1, POGZ, PSMD9, TLE5, B4GALT1, SYCN, TMED3, PFDN6, PRRC2C, RPS23, TOLLIP, ZEB1,
GAS2, TPD52L2, FOSB, TM6SF2, CHD1, RBM5, SBF1, CAD, METAP1, NIPAL1, CARS1, CEP68, RARRES2, RAB1B, QSOX1, FAM222B, LSM7, SLC11A2, GAR1, DHX29, SLC25A6, PRPF38B, ATP6V0E1, TIMM8B, IRAK1BP1,
GIMAP6, TMSB4Y, PSMC6, KXD1, ZNF148, ATP5PF, U2SURP, GMPS, HDLBP, DMWD, SNHG32, GADD45GIP1, ARPC1A, AHNAK, AKR1A1, RBBP7, TOP2B, MKNK2, TCTN3, PPIH, MPP1, NFATC2IP, AKR7A2, COX11, NT5C1B,
CREB3L3, CCDC9, AGPAT1, GLIPR1, FAM81B, SOS1, ASCC2, SPPL2A, C5orf15, VPS16, SFI1, PPP1R10, PTGER2, ZAP70, CTDSPL2, HMG20A, CDC14B, MAP4, COPG1, IRF3, ABCC10, KRT10, PPP1R8, GNPAT, P4HB,
ANKRD13A, LYZ, UFM1, ZDHHC19, UBXN7, GBP7, TRADD, GDF11, SDHAF1, POLD1, CELF2, CD48, SKA2, PSMF1, FCMR, ANKRD16, SH2D1A, ATAD1, PIWIL4, PCMTD2, METTL3, POLR2B, POLR3K, PSMD2, NAA20,
SLCO4C1, POGLUT1, SLC66A2, HELZ, RSF1, NUP43, SLC10A7, UBP1, GPX7, TRA2B, SPATA18, CCDC117, SBF2, ARHGAP4, LENG1, TMX1, IFRD1, NOL8, ZFAND3, CSTF3, GOT1, RNF167, DUOX2, NTAN1, NOAZFP,
KLRK1, CDKN1A, NNT, RETREG2, PLEC, PPP1R12A, RBM3, NCF2, AKT3, RFX5, ICOS, CD63, PRKDC, ATF1, DCTPP1, RMDN3, DST, ADA2, MAPK8IP3, NCAPG2, TLCD3B, TPM2, BAZ1A, TMEM161A, RPL18,
ARHGEF4, SH3GLB1, BRD3, PDS5A, PDXDC1, TERF2, DUSP14, C15orf61, PPFIA1, CYTH4, PPP2R3A, EIF3M, NEDD9, DDX11, HYOU1, LRRC37A2, IARS2, RELA, NCOA4, FRYL, ADCY4, MRPL41, NEK7, UBAP1, CYRIB,
ARFGEF3, CCR2, PRICKLE1, SCAP, DDHD2, PPP2R5D, CLDND1, GOLGA5, MRPS18B, SPIN1, AFF1, RFTN1, SRRM2, DNAJC4, GDI2, AGO2, ATAD2B, CYBA, XBP1, RASA4, SRSF3, SQSTM1, NOP53, TARS3, KPNA6,
COX5A, FAM156A, NRSN2, TRIM28, SLC35D1, PSMG2, PUM1, KHNYN, NAA10, CDC42, SETD3, GPATCH8, EAF1, GSTZ1, ADPGK, DOK2, GET3, CNOT1, SZRD1, ERG28, PER1, TRMT1, ARHGAP9, RAP1GDS1, VTI1A,
CCDC14, HSPA9, ZNF24, YY1AP1, CCS, BIN2, PGM2, TTF1, STEEP1, HERC4, CREBRF, HTT, TACC3, UNC50, MFF, ALS2CL, THAP12, SETD1B, BTG1, SLBP, FLNA, WDR48, ICAM1, HDDC2, CD300A,
MRPS23, DPP4, C5orf24, SYT13, ERCC1, PTGR1, RBM12, SRF, NFRKB, MAP3K12, PSMC2, SHLD2, BMAL1, RBM48, OCSTAMP, C1orf56, UBE2G1, UQCRC2, DGKA, RUFY1, NDUFS1, RBM25, AKR1B1, POLD4, PRSS48,
PPP2R3C, BUD23, GABARAPL2, COQ8A, CHMP1A, CYTIP, PI4KB, MREG, SSH1, SCAF1, DCTN5, RSRC2, PGAP6, SMAD2, HIVEP2, RPF1, SUB1, SLIRP, NPEPL1, TRMT61A, NCLN, CDC50A, NUP153, TXN, CACNA2D2,
ABHD1, ABLIM1, UBC, CIC, CBX6, XRCC6, NPDC1, TRAF1, RPS19BP1, EVA1A, CD69, FYRD1, FYB1, CYLD, HSBP1, H2AC21, DFFB, PAICS, PAXBP1, PSMG1, NDUFA6, FBXW7, MRPL20, ADAMTS18, TTC31,
KLF6, SOCS3, STARD7, LY75-CD302, NUDT21, IPCEF1, LAMP1, EHMT2, NDUFA11, PTPN4, RPL10A, CHMP4B, FAM89B, COPB1, NOL7, IMP4, UBA2, RYK, TPI1, MRPL40, ZZZ3, TMEM44, ARHGEF10L, CNTN4, ATMIN,
PIKFYVE, TAP1, DGUOK, TATDN2, MACF1, DHX30, ATP5MG, THAP7, TOPBP1, SLC38A11, RPL35A, LIPI, TIMM17B, SDR39U1, HMGN1, LRRC37A, COPS7A, RPS6KA1, TPP2, TCTA, RNF103, ZMYM2, NFKB1, WDR91, FARSA,
ZDHHC7, CHD6, UQCRH, STK17B, KDM3A, JADE2, KPNB1, CARS2, URI1, C6ORF50, MYRF, NDUFB10, WIPF1, CDC16, KLHL9, NFATC3, BRD4, ZNF236, ZNF786, FAM153B, C1orf162, GNAI2, PSMA5, UNG, RPS27A,
TMEM59, SCFD1, OTUD6B, FAM117A, MEA1, SEC11A, ARCN1, ECPAS, SLC30A9, ZNF394, CYP2A7, H2BC8, ARL16, ABI1, LGALS1, VDAC1, DRG1, GNL1, COQ10B, DAZAP2, PLEKHA1, DVL1, TESK2, OS9, MPHOSPH10,
BRD7, AFTPH, MRPS18A, CFAP45, CENPH, PAXX, MPG, MTHFD1, DCK, GEMIN5, DDB2, ARFGAP3, HAT1, EIF3G, EML2, CDC25B, RAB10, MAP2K3, PLEKHG5, CHD1L, FKBP5, TFRC, FNBP4, EEF1D, CYC1,
TSPAN14, RHD, GRAP2, IRF2, IPO4, LARP1B, GOLM2, ADAM17, TRPT1, SLC38A1, CD37, GPN1, MATR3, PPM1M, TRAPPC8, HELQ, WDR6, COX6C, ICAM3, ZDHHC5, STARD3NL, SMYD2, CCDC88C, AK5, FMOD,
MKNK1, GPR27, C2CD5, BCAP31, ATP5F1E, VPS52, PIK3C2B, ANXA6, DTD2, RAB8A, CLTRN, DDX56, SBNO1, GLG1, CHCHD7, NGRN, IFNGR1, SLC7A1, NAPRT, FBXO7, CALR, CNTNAP1, MEGF9, APOL1, GPC5,
MTCH2, SEPHS2, PGK1, ELOC, SPNS2, TMCO1, CPTP, ADCY7, POM121, DNAH17, NEIL1, GLMP, TPMT, RHOH, PRDX4, SIPA1L2, DEGS1, RNF10, ATP6AP1, MRPL42, SNX17, NAA38, CALCOCO1, CNNM3, DIRC1,
MNMIP1, RBCK1, RNF7, RETREG3, PLOD3, ADD3, RRS1, IP6K1, SP8, CISD1, KIAA1143, ARRDC1-AS1, GNB1, NIT2, AGPAT5, GYG1, VPS28, SIGIRR, RHNO1, CUL3, MBD4, UBE2D2, GTF3C2, M6PR, ARPC3,
RNF115, UBQLN1, NACA, STK4, SLAMF6, GTPBP4, DOCK3, RESF1, FNBP1, IL17RA, REV1, FOXH1, RSPH4A, DNMT1, VOPP1, STXBP2, H2BW2, AUTS2, STAG1, INTS13, DGLUCY, CPT1B, NUDT1, CAMK2G, PER3,
DNAJC1, BAG3, ATM, GABARAP, MMP19, SUPT7L, ZBED5, ZBTB1, ROGDI, AKIRIN2, ACTR2, PHF3, BABAM1, RBM23, MSH2, PIANP, MEX3C, CCND2, RXRB, PALM3, AIRIM, CYSLTR2, NOM1, BCL2L1, CHERP,
ZBTB38, SEC16B, LRRC39, ZNF385A, NOP10, NAA50, HNRNPDL, CTSF, WDR74, HMX1, XPO1, ELK3, SNAP23, ATF4, EP300, CDK11A, CASK, STK17A, DCAF10, PRKAG1, CGAS, SPRED1, UTY, RANBP1, CTSL,
RNF139, METTL14, VCL, RAB35, CNIH4, GNA14, SMARCAD1, IFITM1, RPL9, SEMA4C, ARMC1, LZTR1, NHP2, TRIM27, ESYT1, DENND4C, PCBP2, AP5S1, CIAPIN1, TBPL1, EXOC1, ZBTB48, TADA3, AHCYL1, NKTR,
LPIN1, WDR54, ATP1A1-AS1, MMGT1, TCF20, TUFM, SREK1IP1, HMOX2, COX17, RGS2, CDK4, GNPDA1, ARL6IP4, DPY30, SULT1A2, TAPBPL, SARAF, PPP1R3B, SLC25A1, C12orf76, ABHD3, CHFR, CLK3, HSPA4, ZNF83,
ACAP2, MUC19, PPP1CC, SUMO3, PPP2CA, CDC42SE2, SCNM1, ATP6V1F, TMSB10, RPL22, KPNA1, MRPS26, NELFB, PAM, EDEM1, RPS24, RRM1, TENT5C, PLEKHM2, NDEL1, SELENOK, TMEM9B, CCDC92, MYD88, GRHPR,
LGALS9, MCL1, BMS1, BST2, ANKRD36BP1, RIBC1, CASP8, NBN, RPS21, ABHD17A, HP1BP3, VAMP3, HNRNPA3, CCNP, FAM50A, SLC43A3, ANKRD24, KDELR2, CBX1, PPIL3, AP1S3, AIP, AATF, UBE2Q2, LASP1,
GIT1, CIRBP, CD3G, ESR2, WNT3A, COPS3, HEBP2, TRANK1, POLR2J3, SLC9A7, REST, DHRS1, CHRNB2, OGFOD1, FANK1, GSTP1, MTF2, PNPT1, TRIR, WAC, ARL6IP5, TAF6, H3-3A, PRR13, PUM2,
MADD, MAGEH1, SON, WDR73, CFAP410, LLGL2, NPLOC4, DYNLL1, C1orf35, C1orf87, TNPO2, UBA52, TRIM37, U2AF2, TIMM21, LCP2, DUSP1, TSC22D4, CNIH1, ZBTB20, USB1, ADH5, RBM22, RABEPK, ANKRD30B,
TMEM165, PACS1, STAB2, LIPT1, LRP11, NDUFS3, SRP68, NOL6, RAD21, PKM, CHMP4A, TMEM203, PDCD10, NARF, MAL, YTHDF1, PHYKPL, RAB9A, BCAS2, TIAL1, SFXN5, SAMD9, XAF1, DDX55, COPS6,
TCEAL1, DNAJA1, SERPING1, TET3, MGRN1, SH3BGRL3, CDS2, NR3C1, RNF31, BCL11A, LZIC, ZNF395, MMD, CREB3L1, ATP6V1H, PNRC2, NOL11, ATP5MC2, BCL7B, MAN1B1, DNAJC25, MED17, SEC24A, QNG1, UBE2I,
TCP1, YIPF2, PCDH12, PHF21A, RBM34, MAP3K3, PJA2, LYPLA1, EIF2S2, KCNT2, GHITM, DNAJA3, ZMYND11, RPN2, CD28, RCC1L, KANSL2, KYAT3, SACM1L, ASAP2, LTA4H, TNFSF10, SLC15A4, ACTR3, NOP56,
SLC25A5, FAU, RPS9, CASC3, SMG5, PNN, CFAP298, SLTM, NXT1, EIF5, POLR2L, PPP6C, EDRF1, SUMF2, SLCO6A1, DCAF5, OXA1L, SCOC, VAV1, NCOA1, EXOC4, PPP1CB, SEPTIN11, ADCK5, ZNF28,
DPF2, UQCRQ, PYROXD1, ANKRD31, NIF3L1, ATP2B4, RNF216, DDHD1, NECAB3, LAPTM5, CX3CR1, AKIRIN1, RNF187, FAM162B, UHMK1, FAM20B, RXRA, MED29, GTPBP8, USP9X, ANAPC7, BCL2, SAFB, INSIG2, HIP1R,
PLSCR3, SRFBP1, TNFRSF14, SINHCAF, ARL4D, ANP32E, ATP6V1A, KARS1, SH2D3A, CYFIP2, KLHDC2, TLK2, EXOSC3, FLI1, PRADC1, ARHGAP18, RBBP6, NLRP1, LRRK2, SORBS3, SPON2, SNRNP40, FBXW11, CD6, CIDEB,
RCOR2, FBXW4, PRMT1, PRPF6, SP140, MAP4K1, C6orf62, BCL11B, CARD14, TXNL4A, DRC2, ARSK, AGXT2, GCN1, PIP, ARHGEF18, CST7, LAIR1, SNU13, DAXX, TMEM230, UGGT2, GABPB1, INPPL1, INF2,
ITM2B, ING3, FOXP1, DTNBP1, ATP5PO, IWS1, HCFC1, ANKRD13C, EIF1AX, GARS1, ZNF32, ZNF816, RTN3, SH2B2, SRI, TIMM22, LUZP1, SDHB, SEC11C, CCT8, DCAF11, SLC35A4, DDX54, RIMBP2, FBXO9,
ZNF574, TMEM70, PFDN5, EGFLAM, SELL, MGAT3, PSMB7, SOD2, NDFIP1, COX6B1, TMEM259, RCBTB1, LCMT1, PPP2R5C, GRINA, NOSIP, DNAI3, EIF5B, GNPTAB, DOCK2, DPH1, SULT1C3, ZNF136, MTSS1, ANAPC11,
WDR83OS, H2AZ2, CLEC18C, PTDSS1, NDUFV1, JPT2, REEP5, ATP5F1C, EIF2S1, REPIN1, USP22, EZR, PRKG1, NSL1, PPM1K, NFATC1, RIPOR1, CAPN7, PFKL, ZNF579, HNRNPD, NMB, ACIN1, SLF2, DNAH6,
TUT4, POLI, PAFAH1B1, LSMEM2, FNTA, DGKZ, EVI2B, DRAP1, ESPN, TMEM130, ALDH9A1, TDG, ACP1, PATJ, WDR59, FAM13B, PLAC8, EIF2B2, TSPYL2, LPXN, PMF1, RAP2B, SNX27, CHMP2B, SLA,
GGA2, MAEA, SPTBN5, SERP1, MIEN1, TAF15, SRRT, CBR1, GTF3C1, CTNND1, MTHFS, ATP6V0E2, RPS8, LONP2, CCDC25, UTRN, MRPL2, UBE2E3, RPA2, RBM42, PRPSAP1, NR2C2, ARMC6, AKIP1, ACADS,
AASDHPPT, CEP104, HAGH, NUCB2, TMPRSS11A, CUL5, ZNF768, DICER1, AOAH, PTOV1, NGDN, RGS10, TRAPPC12, OAS3, VPS4A, PHF1, METTL15, TXNL4B, PRRC2B, TAOK1, SCN10A, SNX22, MYH14, DYNC1I2, TNFRSF1B,
SLC39A6, VEZF1, ZBTB40, ZNF680, MAN2C1, XYLT2, SF3B1, BCR, PROSER2, DOCK7, CFAP20, SLC44A3, ZNF385B, RSPH10B2, BHLHE40, FASTK, TIMP1, COX20, RAP1B, CFAP36, SLC25A38, NDUFA13, VAPB, UBE2D3, TOR1AIP2
